Organism: Mus musculus
Source: miEAA, miRPathDB GO Biological process mature

microRNAs (2):
mmu-miR-1932, mmu-miR-450a-5p

microRNA set: sister chromatid cohesion
